L-dopa decarboxylase activator activity
Mus musculus, Gene Ontology annotations

Interacts with and increases L-dopa decarboxylase activity.

Identifier: GO:0036478
Synonyms: DDC activator activity
Parent terms: is a enzyme activator activity
Aspect: molecular function
Evidence codes: IEA electronic annotation; ISO sequence orthology

Genes annotated directly (1):
- Park7 (Parkinson disease (autosomal recessive, early onset) 7): enables, IEA; ISO
